# KBG syndrome

Organism: Rattus norvegicus
Source: Rat Genome Database disease ontology annotations
Evidence codes: ISO sequence orthology; ISS sequence or structural similarity

A syndrome that is characterized by short stature, moderate to severe degrees of mental retardation, developmental abnormalities of the limbs, bones of the spine (vertebrae), extremities, and/or underdevelopment of the bones of the skeleton.

Genes annotated directly (6):
- Ttf2 (transcription termination factor 2): ISO from ClinVar PMID:25741868
- Tbx1 (T-box transcription factor 1): ISO from ClinVar
- Col2a1 (collagen type II alpha 1 chain): ISO from ClinVar PMID:25741868
- Setd5 (SET domain containing 5): ISO from ClinVar
- Kat6b (lysine acetyltransferase 6B): ISO from ClinVar PMID:25741868
- Ankrd11 (ankyrin repeat domain 11): ISO from CTD; ISO from OMIM; ISO from ClinVar PMID:1218237; 3 more

Identifier: DOID:14780
Synonyms: KBGS; Short stature, characteristic facies, macrodontia, mental retardation, and skeletal anomalies
Parent terms: is a spinal disease; is a bone development disease; is a intellectual disability; is a syndrome; is a Facies; is a Multiple Abnormalities; is a Tooth Abnormalities
